Organism: Homo sapiens
Source: Enrichr library Cancer Cell Line Encyclopedia
Set type: genes highly expressed in a cancer cell line relative to other lines
Resource: https://portals.broadinstitute.org/ccle/home

Genes (249):
ACY3, ADARB2-AS1, AIF1, AK7, ALKAL2, ANXA2R, APAF1, APOL4, ARHGAP25, ARL11, ARMH1, ARRDC2, ASB12, AUTS2, BACH2, BANK1, BCL2, BEND5, BLNK, BMP2K, C1orf54, C3orf62, CACNA1C, CACNB2, CALHM6,
CAPN3, CAPSL, CARINH, CBFA2T3, CCL17, CD19, CD22, CD27, CD52, CD69, CD72, CD79B, CDK9, CEACAM21, CHI3L2, CHST15, CIAO3, CISH, CLEC2D, CLIC5, CMTM2, CUX2, CXCR2, CYP26A1, CYTH4,
DAGLB, DCANP1, DENND3, DEPDC5, DIPK1C, DNTT, DPEP1, DYDC1, EBF1, EIF2AK3, ELFN1, ELFN2, ELK3, ENO1-AS1, ERG, EXD3, FAM53B, FBXW4P1, FHIT, FLJ38379, FLT3, FRG2C, FYB1, GAB1, GABRG3,
GBP4, GCSAM, GIMAP4, GIMAP6, GIMAP7, GJB6, GNG7, GPR132, GPR174, GPR18, GRK2, HLA-DOA, HLA-DPB1, HLA-DQA1, HMHB1, HPS4, HSH2D, HTR1F, HVCN1, ICOSLG, IGHM, IGLL1, IGLV5-45, IL18BP, INSR,
JCHAIN, KASH5, KCNA5, KCNK12, KCNN1, KIRREL2, KRT9, LAIR1, LAT2, LCN10, LDLRAD4, LHPP, LIMD1, LINC00324, LINC00528, LOC100128590, LOC100128751, LOC100130458, LOC100131733, LOC100329135, LOC100505697, LOC100505801, LOC100505976, LOC100506374, LOC100506459,
LOC100506779, LOC100507254, LOC100507516, LOC284551, LOC284950, LOC338739, LOC400238, LOC441179, LOC641518, LOC643529, LOC643733, LOC727944, LOC728175, LRFN2, LRP5L, LRRC3B, LRRC4, LST1, LTB, MACROH2A1, MDM2, MED13L, MED9, MEF2C, MIB1,
MIR600HG, MS4A1, MS4A7, MSH6, MYO18B, NBEAL2, NCF4, NCKAP5, NEMP2, NGLY1, NIBAN3, NLGN4X, NLRP12, NME8, P2RX1, PAN3-AS1, PARP16, PECAM1, PFKL, PIK3CD, PIP5K1B, PLVAP, PNLIPRP2, POU2AF1, PPP2R3B,
PRKCB, PRKCE, PRR29, PTGDR, PTK2B, PTPN18, PVRIG, PYHIN1, RAG1, RAG2, RASD1, RASGRP2, RCSD1, RIPOR2, S1PR4, SCARF1, SCN4A, SDK2, SERHL2, SERPINI2, SETDB2, SH2D3C, SH2D4B, SH3TC1, SLC22A16,
SLC25A30, SLC2A5, SLC35E3, SLC39A12, SLC51A, SOCS2, SP140, SPINK2, SPTA1, STK32B, SUSD3, SYCE2, SYNGR1, TAPT1, TASL, TBX21, TBXA2R, TCL1A, TEC, TIAM2, TIFAB, TMEM204, TMEM217, TNF, TOP2B,
TP53INP1, TRANK1, TSC22D4, TSPOAP1, TTC7A, UROC1, VPREB1, VPREB3, WBP1L, WDR49, WDR86, XPNPEP2, YPEL1, ZC3H12D, ZCCHC7, ZNF22-AS1, ZNF417, ZNF423, ZNF442, ZNF555, ZNF70, ZNF831, ZNF837, ZPBP

Set: MUTZ5 HAEMATOPOIETIC AND LYMPHOID TISSUE
